Organism: Homo sapiens
Source: GeneSigDB
Tissue: Prostate
Study organism: Human
Platform: affy_U133Plus2
Source paper: PMID 19737411, Table11

Genes (11):
- AFF3 (ALF transcription elongation factor 3)
- AGO2 (argonaute RISC catalytic component 2)
- ANKRD28 (ankyrin repeat domain 28)
- CLPTM1 (CLPTM1 regulator of GABA type A receptor forward trafficking)
- EIF5 (eukaryotic translation initiation factor 5)
- GTPBP2 (GTP binding protein 2)
- PARD3 (par-3 family cell polarity regulator)
- PDS5B (PDS5 cohesin associated factor B)
- RP11-496I9.1
- TTLL7 (tubulin tyrosine ligase like 7)
- VRK3 (VRK serine/threonine kinase 3)

Signature: Prostate_Kunnev09_12genes
Table 1: Candidates for sequencing analysis in the LNCaP and 22Rv1 selected using GINI
